# RP11-152N13.5

Organism: Homo sapiens
Source: miEAA, NPInter mature

microRNAs (8):
hsa-miR-106a-3p, hsa-miR-143-3p, hsa-miR-204-3p, hsa-miR-211-3p, hsa-miR-485-3p, hsa-miR-488-3p, hsa-miR-6884-5p, hsa-miR-760
